Disease: ornithine carbamoyltransferase deficiency
Species: Xenopus tropicalis
Database: Alliance of Genome Resources disease annotations
Description: An urea cycle disorder that involves a mutated and ineffective form of the enzyme ornithine transcarbamylase.
Identifier: DOID:9271
Synonyms: deficiency disease, ornithine carbamoyltransferase; deficiency of citrulline phosphorylase; Ornithine Transcarbamylase Deficiencies; Ornithine Transcarbamylase Deficiency; Ornithine Transcarbamylase Deficiency Disease; ORNITHINE TRANSCARBAMYLASE DEFICIENCY, HYPERAMMONEMIA DUE TO
Parent terms: is a X-linked monogenic disease; is a Hyperammonemia; is a urea cycle disorder
Evidence codes: IEA electronic annotation

Associated genes (1):
- otc (ornithine transcarbamylase): implicated via orthology, IEA based on ARG3 (Sce), OTC (Hsa), Otc (Mmu), Otc (Rno)
